Lung_Mikkonen10_62genes
Homo sapiens, GeneSigDB

Table S5a: Up-regulated genes in A549 cells treated with 100 nM T or vehicle for 24 h.  The list shows genes that changed >1.8-fold (p<0.05).

Tissue: Lung
Study organism: Human
Platform: Agilent_HumanGenome
Source paper: PMID 20035825, TableS5a1

Genes (50):
- ADAMTS15 (ADAM metallopeptidase with thrombospondin type 1 motif 15)
- AQP10 (aquaporin 10)
- ATP2C2 (ATPase secretory pathway Ca2+ transporting 2)
- CABP7 (calcium binding protein 7)
- CEP126 (centrosomal protein 126)
- CILP2 (cartilage intermediate layer protein 2)
- CNGB1 (cyclic nucleotide gated channel subunit beta 1)
- CYP1A1 (cytochrome P450 family 1 subfamily A member 1)
- CYP2E1 (cytochrome P450 family 2 subfamily E member 1)
- CYP7A1 (cytochrome P450 family 7 subfamily A member 1)
- DIPK2B (divergent protein kinase domain 2B)
- DKKL1 (dickkopf like acrosomal protein 1)
- DMRTC1 (DMRT like family C1)
- EPB41L4B (erythrocyte membrane protein band 4.1 like 4B)
- FOLH1 (folate hydrolase 1)
- FOLR2 (folate receptor beta)
- GIPR (gastric inhibitory polypeptide receptor)
- GNAZ (G protein subunit alpha z)
- GYPC (glycophorin C (Gerbich blood group))
- HEMK1 (HemK methyltransferase 1, mitochondrial release factors N(5)-glutamine)
- HIF3A (hypoxia inducible factor 3 subunit alpha)
- KIF3B (kinesin family member 3B)
- LRRC36 (leucine rich repeat containing 36)
- MUCL3 (mucin like 3)
- PDGFRA (platelet derived growth factor receptor alpha)
- PIK3AP1 (phosphoinositide-3-kinase adaptor protein 1)
- PLA2G3 (phospholipase A2 group III)
- PPP1R14C (protein phosphatase 1 regulatory inhibitor subunit 14C)
- PSORS1C2 (psoriasis susceptibility 1 candidate 2)
- RASAL1 (RAS protein activator like 1)
- RASAL3 (RAS protein activator like 3)
- RASIP1 (Ras interacting protein 1)
- RPL9 (ribosomal protein L9)
- SEC61A2 (SEC61 translocon subunit alpha 2)
- SEMA6A (semaphorin 6A)
- SERINC2 (serine incorporator 2)
- SPRR2D (small proline rich protein 2D)
- ST6GALNAC1 (ST6 N-acetylgalactosaminide alpha-2,6-sialyltransferase 1)
- SYT5 (synaptotagmin 5)
- SYT9 (synaptotagmin 9)
- TAS2R50 (taste 2 receptor member 50)
- TCL1A (TCL1 family AKT coactivator A)
- TMEM35A (transmembrane protein 35A)
- TMPRSS2 (transmembrane serine protease 2)
- TMT1A (thiol methyltransferase 1A)
- TRIM49 (tripartite motif containing 49)
- TTC21B (tetratricopeptide repeat domain 21B)
- WDR19 (WD repeat domain 19)
- ZDHHC15 (zDHHC palmitoyltransferase 15)
- ZFP41 (ZFP41 zinc finger protein)
